Gene list: Raynaud Phenomenon
Species: Homo sapiens
Database: Enrichr library GeDiPNet 2023
Set type: genes associated with a disease
Resource: http://gedipnet.bicnirrh.res.in/

Genes (24):
ADA2, ADAR, AGXT, C1QA, C1R, CLCNKB, COL4A1, COQ2, GSTM1, GSTT1, GUCY1A1, IFIH1, IFNA2, IRAK1, LBR, RNASEH2A, RNASEH2B, RNASEH2C, RNF125, SAMHD1, SLC12A3, SPP1, STAT4, TREX1
